Organism: Homo sapiens
Source: Enrichr library Virus-Host PPI P-HIPSTer 2020
Set type: human proteins that interact, or are predicted to interact, with a virus or viral protein
Resource: http://phipster.org/

Genes (15):
BCAN, CD2, CD46, CD48, CD55, CD80, CD96, NCR3LG1, NECTIN4, SELP, SLAMF1, SLAMF8, TIGIT, TRB, VSIG4

Set: Measles virus strain MVi/California.USA/16.03 hemagglutinin protein (gene: H)
